Compound: CYSTEAMINE
Species: Homo sapiens
Database: Probes & Drugs

Targets (12):
- TSHR (thyroid stimulating hormone receptor): biochemical pActivity 4.4
- CYP3A4 (cytochrome P450 family 3 subfamily A member 4): biochemical pActivity 6.0
- MAPT (microtubule associated protein tau): biochemical pActivity 4.95
- FFP: biochemical pActivity 4.2
- SST (somatostatin): binding agent
- LMNA (lamin A/C): biochemical pActivity 5.05
- QPCT (glutaminyl-peptide cyclotransferase): biochemical pActivity 4.38
- NPY2R (neuropeptide Y receptor Y2): other
- FBXO3 (F-box protein 3): biochemical pActivity 4.8
- ARSD (arylsulfatase D): inhibitor; covalent
- BLM (BLM RecQ like helicase): biochemical pActivity 8.8
- ALDH1A1 (aldehyde dehydrogenase 1 family member A1): biochemical pActivity 4.55
